UC-K12-14 iModulon
Escherichia coli K-12 MG1655, iModulonDB, dataset modulome

Function: Unknown
Category: Unknown
Method: independent component analysis of an RNA expression compendium
Expression variance explained: 0.53%

Member genes:
- araG (b1900): arabinose ABC transporter ATP binding subunit [Inorganic ion transport and metabolism]
- araF (b1901): arabinose ABC transporter periplasmic binding protein [Carbohydrate transport and metabolism]
- ytfQ (b4227): galactofuranose ABC transporter periplasmic binding protein [Carbohydrate transport and metabolism]
- sgcQ (b4303): KpLE2 phage-like element; putative nucleoside triphosphatase [Function unknown]
- sgcC (b4304): putative PTS enzyme IIC component SgcC [Carbohydrate transport and metabolism]
- sgcX (b4305): KpLE2 phage-like element; putative endoglucanase with Zn-dependent exopeptidase domain [Carbohydrate transport and metabolism]
- sgcB (b4565): putative PTS enzyme IIB component SgcB [Carbohydrate transport and metabolism]
